# GO0006636 unsaturated fatty acid biosynthetic process

Organism: Homo sapiens
Source: miEAA, miRWalk GO mature

microRNAs (15):
hsa-let-7a-5p hsa-let-7b-5p hsa-miR-1-3p hsa-miR-155-5p hsa-miR-18a-3p hsa-miR-192-5p hsa-miR-19b-3p hsa-miR-215-5p hsa-miR-26b-5p hsa-miR-324-3p hsa-miR-335-5p hsa-miR-34a-5p hsa-miR-423-3p hsa-miR-500a-3p hsa-miR-98-5p
